(25S)-Delta(4)-dafachronate binding
Caenorhabditis elegans, Gene Ontology annotations

Binding to (25S)-Delta(4)-dafachronate.

Identifier: GO:1902051
Parent terms: is a carboxylic acid binding; is a steroid hormone binding
Aspect: molecular function
Evidence codes: IDA direct assay

Genes annotated directly (1):
- daf-12 (Nuclear hormone receptor HR3;Nuclear hormone receptor family member daf-12): enables, IDA PMID:16529801
